# estradiol 17-beta-dehydrogenase [NAD(P)] activity (GO:0004303)

Organism: Mus musculus
Source: miEAA, GO Annotations indirect mature

microRNAs (8):
mmu-miR-17-5p mmu-miR-362-3p mmu-miR-325-3p mmu-miR-709 mmu-miR-1955-5p mmu-miR-125a-3p mmu-miR-298-5p mmu-miR-329-3p
